Organism: Caenorhabditis elegans
Source: WormBase anatomy annotations

Genes expressed here (2):
- fkh-2 (Forkhead box protein fkh-2): WBPaper00004461
- pes-1 (Forkhead box protein pes-1): WBPaper00001926

Structure: Dappa
embryonic cell
Identifier: WBbt:0006081
Parent terms: is a embryonic cell
